Lanosterol 14-alpha demethylase (CYP51A1)
Therapeutic Target Database, clinical trial target

Gene: CYP51A1
Synonyms: Cytochrome P450LI; Cytochrome P45014DM; Cytochrome P450-14DM; Cytochrome P450 51A1
Class: Cytochrome P450 family
EC number: EC 1.14.14.154
Function: Catalyzes C14-demethylation of lanosterol; it transforms lanosterol into 4,4'-dimethyl cholesta-8,14,24-triene-3-beta-ol.

Drugs by highest clinical status
Phase 2: VT-1129 (inhibitor)
